Organism: Bos taurus
Source: Gene Ontology annotations
Aspect: biological process
Evidence codes: IEA electronic annotation

Genes annotated directly: involved in, IEA (5):
- PKD1 (polycystin 1, transient receptor potential channel interacting)
- PTCH1 (patched 1)
- SHH (sonic hedgehog signaling molecule)
- AQP2 (aquaporin 2)
- CALB1 (calbindin 1)

GO term: metanephric collecting duct development
The process whose specific outcome is the progression of a collecting duct in the metanephros over time, from its formation to the mature structure. The collecting duct responds to vasopressin and aldosterone to regulate water, electrolyte and acid-base balance. The collecting duct is the final common path through which urine flows before entering the ureter and then emptying into the bladder.
Identifier: GO:0072205
Parent terms: is a collecting duct development; part of metanephros development
